Structure: SM1R.pp
Species: Caenorhabditis elegans
Database: Alliance of Genome Resources curated wild-type expression
Description: post-embryonic cell of pedigree SM1R.pp
Identifier: WBbt:0007309
Parent terms: is a post-embryonic cell

Genes expressed here (1):
- dig-1 (Mesocentin): (Nematoda Life Stage, in situ reporter) PMID:16887823
